Organism: Homo sapiens
Source: ChEA3 tissue library, adipose
Content: genes co-expressed with the factor in samples of this tissue

Co-expressed genes (300):
ZNF569, MIER3, ZNF227, TRMT1L, RBAK, ZNF197, ZNF45, CUL5, TFAM, ZNF823, LRIF1, ORC3, RAD17, ZNF502, DNAJC24, MYNN, SLC35A5, HCFC2, IMPACT, NUP133, NAA50, ZMYM1, PPP4R2, IFT74, ZNF146,
ZNF846, ZNF461, REEP3, GTPBP10, KLHL28, C3orf38, TRIM23, ZNF181, UMAD1, DPY19L4, ZNF143, ZBTB1, ZFP1, ZNF30, CEBPZ, TSLIG2, FBXO28, HELQ, ZNF770, ZNF260, MOB1A, FAM114A2, NAE1, POT1, CHM,
MIER1, ZBTB11, LEMD3, INTS8, THAP9, LMBRD2, ZNF12, ZNF222, ZNF879, SLC30A9, AASDHPPT, LIN9, ATE1, G2E3, ELMOD2, ZNF354C, MAP9, TOR1AIP1, RPRD1A, SCFD1, CDC40, FPGT, ZNF852, SLC10A7, PRIMPOL,
ZNF670, TMEM87A, SMARCAD1, CEP70, ZNF613, SNX14, PMS1, KIAA1586, PHOSPHO2, SLF1, CCDC47, ZFP69, DHX29, VRK1, TTC21B, C21orf91, OSGEPL1, EXOC5, NUDT12, IFT70A, CBR4, CMTR2, ZNF614, ZNF615, CEP44,
HAUS6, NKAPD1, DNAJB14, SPAST, WASHC4, HEMK2, ZNF17, ZNF223, NSL1, TMEM167A, PLRG1, TRIQK, ZBTB35, ZBTB6, C2orf69, ABCB7, NVL, ALKBH8, UTP15, WDR47, CCDC25, PGGT1B, DHX40, NSUN3, TRAPPC11,
NSMCE2, FSAF1, MTM1, ING3, LTN1, ZBTB33, VPS50, ZNF649, RNF2, ZNF24, USO1, LCORL, PRRG1, IMPA1, AGPS, STRN3, LYPLAL1, FANCM, DCAF6, TTC33, TRAPPC13, SOCS4, ZNF816, ZDHHC20, OBI1,
CCNJ, TM9SF3, UCHL5, TMEM161B, ZNF140, RANBP6, PIP4P2, EDEM3, ARL5A, ATAD1, ZNF780B, TMEM59, THUMPD2, RMDN2, IPMK, ZNF256, RPE, TRMT61B, ZNF626, TBCE, NAA16, SLC25A12, SPTLC1, ACAP2, ZNF410,
BBS7, THUMPD3, WRN, KLHL12, PCTP, MSANTD4, USP47, RIC1, ZNF573, SKIC3, ARB2A, ZNF501, RLIG1, BBS4, TMX3, ELP2, ZNF468, SMARCA5, AP5M1, CIBAR1, RMP64, ZBTB41, ZNF567, PEX1, PIWIL4,
GPRASP3, ARL6, GTF3C3, ZNF559-ZNF177, ZSCAN20, ABHD13, ODR4, ZFP37, ZZZ3, BET1, TMEM260, FKTN, VBP1, CDC27, METTL15, ZNF443, ABRAXAS1, RAB18, C5orf34, CETN3, TBK1, HLTF, SLC30A5, ZNF530, UBE2Q2,
UBLCP1, ZNF230, THAP1, LBR, APPBP2, RECQL, ZNF235, ETAA1, FASTKD2, RFESD, STYX, MAT2B, ZNF627, ATP2C1, ZHX1-C8orf76, ABCD3, ZNF564, OTUD6B, FBXO38, CCDC112, ZFP82, PRKD3, VPS26A, LRRC40, DCAF17,
ZNF433, CCDC126, FASTKD1, ATP6V1C1, TLCD4-RWDD3, JRKL, NAA30, SPOPL, AASDH, TMF1, SNX16, AIMP1, AP3B1, MFAP3, ZNF221, ACTR6, RPS6KC1, CPD, NUP54, ZNF189, CNOT10, RNF170, PARN, KRR1, ERGIC2,
CYP2U1, SASS6, TAF2, WDR5B, BTBD1, VEZT, AP1AR, PUM3, ATF2, NUCKS1, ARMCX1, CCDC15, ZNF18, HAUS2, PTAR1, NAB1, SHLD2, ZNF616, PABPC5, SIKE1, ASB7, BCCIP, ZNF25, CPNE3, LZIC

Transcription factor: ZNF420 (zinc finger protein 420)
